Organism: Schizosaccharomyces pombe
Source: PomBase single-locus phenotype annotations

Genes whose perturbation gives this phenotype (1):
- aca1: aca1delta (deletion, Enzyme assay data) PMID:12761200

Phenotype: abolished azetidine-2-carboxylic acid acetyltransferase activity
A molecular function phenotype in which azetidine-2-carboxylic acid acetyltransferase activity is absent.
Identifier: FYPO:0003496
Synonyms: azetidine-2-carboxylic acid acetyltransferase activity abolished
Parent terms: is a abolished catalytic activity; is a abnormal azetidine-2-carboxylic acid acetyltransferase activity
